oligopeptide transmembrane transport
Candida albicans SC5314, Gene Ontology annotations

The process in which an oligopeptide is transported across a membrane. Oligopeptides are molecules that contain a small number (2 to 20) of amino-acid residues connected by peptide linkages.

Identifier: GO:0035672
Synonyms: oligopeptide membrane transport
Parent terms: is a oligopeptide transport; is a transmembrane transport
Child terms with annotated genes: dipeptide transmembrane transport (3); tripeptide transmembrane transport (2); phytochelatin 2 import into vacuole (1); oligopeptide export from mitochondrion (2); oligopeptide import across plasma membrane (4)
Aspect: biological process
Evidence codes: IGI genetic interaction

Genes annotated directly (5):
- OPT1 (oligopeptide transporter): acts upstream of or within, IGI with CGD:CAL0001200, CGD:CAL0001204 PMID:16629678
- OPT2 (Opt2p): acts upstream of or within, IGI with CGD:CAL0001204, CGD:CAL0001200, CGD:CAL0003352 PMID:16629678
- OPT3 (Opt3p): acts upstream of or within, IGI with CGD:CAL0001200, CGD:CAL0003352 PMID:16629678
- OPT4 (Opt4p): acts upstream of or within, IGI with CGD:CAL0002526, CGD:CAL0001204, CGD:CAL0003352, CGD:CAL0001200 PMID:16629678
- OPT5 (Opt5p): acts upstream of or within, IGI with CGD:CAL0001200, CGD:CAL0001204, CGD:CAL0003352 PMID:16629678

Further genes annotated to more specific terms (7):
MDL2, SKY2, PTR22, PTR2, OPT7, MDL1, YCF1
